Organism: Dictyostelium discoideum
Source: Gene Ontology annotations
Aspect: molecular function
Evidence codes: IBA biological aspect of ancestor; ISS sequence or structural similarity

Genes annotated directly (1):
- dtd: enables, ISS; IBA

GO term: D-tyrosyl-tRNA(Tyr) deacylase activity
Catalysis of the reaction: D-tyrosyl-tRNATyr + H2O = D-tyrosine + tRNATyr. Removal of a D-tyrosine from a charged tRNA(Tyr).
Identifier: GO:0051500
Parent terms: is a D-aminoacyl-tRNA deacylase activity
